# cardiac ventricle formation (GO:0003211)

Organism: Homo sapiens
Source: miEAA, GO Annotations indirect mature

microRNAs (213):
hsa-let-7b-5p, hsa-let-7c-5p, hsa-miR-106a-5p, hsa-miR-106b-5p, hsa-miR-1193, hsa-miR-1207-5p, hsa-miR-122b-3p, hsa-miR-1251-5p, hsa-miR-1252-3p, hsa-miR-1252-5p, hsa-miR-1253, hsa-miR-1267, hsa-miR-1271-3p, hsa-miR-1279, hsa-miR-128-3p, hsa-miR-1287-3p, hsa-miR-129-1-3p, hsa-miR-129-2-3p, hsa-miR-129-5p, hsa-miR-1292-5p, hsa-miR-130a-3p, hsa-miR-130b-3p, hsa-miR-132-3p, hsa-miR-133a-3p, hsa-miR-135b-5p,
hsa-miR-136-3p, hsa-miR-138-5p, hsa-miR-139-3p, hsa-miR-140-5p, hsa-miR-145-5p, hsa-miR-1468-3p, hsa-miR-148b-3p, hsa-miR-151a-5p, hsa-miR-17-5p, hsa-miR-185-3p, hsa-miR-191-5p, hsa-miR-197-3p, hsa-miR-19a-3p, hsa-miR-19b-3p, hsa-miR-203a-5p, hsa-miR-204-5p, hsa-miR-20a-5p, hsa-miR-20b-5p, hsa-miR-21-3p, hsa-miR-21-5p, hsa-miR-211-5p, hsa-miR-212-3p, hsa-miR-214-3p, hsa-miR-221-3p, hsa-miR-223-3p,
hsa-miR-2392, hsa-miR-23a-3p, hsa-miR-25-3p, hsa-miR-2681-5p, hsa-miR-26b-5p, hsa-miR-299-5p, hsa-miR-301a-3p, hsa-miR-301b-3p, hsa-miR-3065-5p, hsa-miR-30a-5p, hsa-miR-30b-5p, hsa-miR-30c-5p, hsa-miR-30d-5p, hsa-miR-30e-5p, hsa-miR-31-5p, hsa-miR-3127-3p, hsa-miR-3134, hsa-miR-3158-5p, hsa-miR-3163, hsa-miR-3187-3p, hsa-miR-32-5p, hsa-miR-320e, hsa-miR-335-5p, hsa-miR-338-3p, hsa-miR-339-5p,
hsa-miR-340-5p, hsa-miR-3529-3p, hsa-miR-3613-3p, hsa-miR-3616-5p, hsa-miR-3618, hsa-miR-3622b-5p, hsa-miR-363-3p, hsa-miR-3658, hsa-miR-3662, hsa-miR-3666, hsa-miR-367-3p, hsa-miR-3689d, hsa-miR-369-3p, hsa-miR-376a-5p, hsa-miR-4270, hsa-miR-4276, hsa-miR-4278, hsa-miR-4279, hsa-miR-4295, hsa-miR-4307, hsa-miR-4315, hsa-miR-432-3p, hsa-miR-4428, hsa-miR-4434, hsa-miR-4435,
hsa-miR-4441, hsa-miR-4470, hsa-miR-4475, hsa-miR-4516, hsa-miR-4528, hsa-miR-4531, hsa-miR-454-3p, hsa-miR-455-5p, hsa-miR-4656, hsa-miR-4659a-5p, hsa-miR-4659b-5p, hsa-miR-4668-5p, hsa-miR-4687-5p, hsa-miR-4688, hsa-miR-4698, hsa-miR-4701-5p, hsa-miR-4720-5p, hsa-miR-4760-5p, hsa-miR-4763-3p, hsa-miR-4776-3p, hsa-miR-4790-5p, hsa-miR-4795-5p, hsa-miR-4799-3p, hsa-miR-4802-3p, hsa-miR-489-3p,
hsa-miR-499a-3p, hsa-miR-505-3p, hsa-miR-5190, hsa-miR-519a-3p, hsa-miR-519b-3p, hsa-miR-519c-3p, hsa-miR-519d-3p, hsa-miR-526b-3p, hsa-miR-539-5p, hsa-miR-548a-3p, hsa-miR-548ac, hsa-miR-548ae-3p, hsa-miR-548ah-3p, hsa-miR-548aj-3p, hsa-miR-548aj-5p, hsa-miR-548am-3p, hsa-miR-548aq-3p, hsa-miR-548ar-3p, hsa-miR-548aw, hsa-miR-548az-3p, hsa-miR-548az-5p, hsa-miR-548bb-3p, hsa-miR-548c-3p, hsa-miR-548d-3p, hsa-miR-548e-3p,
hsa-miR-548f-3p, hsa-miR-548f-5p, hsa-miR-548g-5p, hsa-miR-548h-3p, hsa-miR-548j-3p, hsa-miR-548s, hsa-miR-548t-5p, hsa-miR-548x-3p, hsa-miR-548x-5p, hsa-miR-548z, hsa-miR-550a-3-5p, hsa-miR-550a-5p, hsa-miR-550b-2-5p, hsa-miR-555, hsa-miR-5571-5p, hsa-miR-5582-3p, hsa-miR-5588-5p, hsa-miR-5590-5p, hsa-miR-561-3p, hsa-miR-5684, hsa-miR-5703, hsa-miR-573, hsa-miR-576-3p, hsa-miR-588, hsa-miR-596,
hsa-miR-602, hsa-miR-6082, hsa-miR-6085, hsa-miR-618, hsa-miR-6740-5p, hsa-miR-6743-5p, hsa-miR-6749-3p, hsa-miR-6754-5p, hsa-miR-6756-3p, hsa-miR-6779-3p, hsa-miR-6789-5p, hsa-miR-6808-5p, hsa-miR-6813-5p, hsa-miR-6824-5p, hsa-miR-6832-3p, hsa-miR-6851-5p, hsa-miR-6853-5p, hsa-miR-6882-5p, hsa-miR-6884-3p, hsa-miR-6885-3p, hsa-miR-6886-3p, hsa-miR-6893-5p, hsa-miR-6894-5p, hsa-miR-7154-3p, hsa-miR-7159-5p,
hsa-miR-765, hsa-miR-766-5p, hsa-miR-7844-5p, hsa-miR-7845-5p, hsa-miR-7847-3p, hsa-miR-7854-3p, hsa-miR-8061, hsa-miR-92a-3p, hsa-miR-92b-3p, hsa-miR-93-5p, hsa-miR-940, hsa-miR-95-5p, hsa-miR-98-5p
